Structure: ventral nerve cord synaptic neuropil subdomain
Species: Drosophila melanogaster
Database: Alliance of Genome Resources curated wild-type expression
Description: Any synaptic neuropil subdomain (FBbt:00040006) that is part of some larval ventral nerve cord (FBbt:00001102).
Identifier: FBbt:00007710
Parent terms: is a synaptic neuropil subdomain; part of larval ventral nerve cord

Genes expressed here (4):
- Mp (Multiplexin): (embryonic stage 16, RNA in situ) PMID:19469789; (embryonic stage 17, RNA in situ) PMID:19469789
- Psn (Presenilin): (third instar larval stage, immunohistochemistry) PMID:19519249
- Sema2a (Semaphorin 2a): (embryonic stage 14, immunohistochemistry) PMID:19547742; (embryonic stage 16, immunohistochemistry) PMID:19547742; 1 more
- Sema1a (Semaphorin 1a): (embryonic stage 13, immunohistochemistry) PMID:19547742; (embryonic stage 16, immunohistochemistry) PMID:19547742; 3 more
